GO term: medium-chain fatty acid catabolic process
Species: Candida albicans SC5314
Database: Gene Ontology annotations
Description: The chemical reactions and pathways resulting in the breakdown of a medium-chain fatty acid. A medium-chain fatty acid has an aliphatic tail containing 6 to 12 carbons.
Identifier: GO:0051793
Synonyms: medium chain fatty acid catabolic process; medium chain fatty acid catabolism; medium-chain fatty acid breakdown; medium-chain fatty acid catabolism; medium-chain fatty acid degradation
Parent terms: is a fatty acid catabolic process; is a medium-chain fatty acid metabolic process
Aspect: biological process
Evidence codes: IBA biological aspect of ancestor

Genes annotated directly (2):
- CAALFM_C207410WA (putative carboxylic ester hydrolase): involved in, IBA
- EHT1 (medium-chain fatty acid ethyl ester synthase/esterase): involved in, IBA
